Organism: Homo sapiens
Source: Alliance of Genome Resources disease annotations
Evidence codes: IAGP association of genotype and phenotype

Associated genes (1):
- SPTSSA (serine palmitoyltransferase small subunit A): implicated, IAGP

Disease: hereditary spastic paraplegia 90A
A hereditary spastic paraplegia characterized by motor impairment and progressive lower limb spasticity that has material basis in heterozygous mutation in the SPTSSA gene on chromosome 14q13.1.
Identifier: DOID:0070459
Synonyms: autosomal dominant spastic paraplegia 90A; SPG90A
Parent terms: is a autosomal dominant disease; is a hereditary spastic paraplegia
